Organism: Candida dubliniensis CD36
Source: Gene Ontology annotations
Aspect: biological process
Evidence codes: IEA electronic annotation

Genes annotated directly (3):
- DAO2 (Dao2p): acts upstream of or within, IEA
- DAO1 (Dao1p): acts upstream of or within, IEA
- IFG3 (Ifg3p): acts upstream of or within, IEA

GO term: obsolete D-amino acid metabolic process
OBSOLETE. The chemical reactions and pathways involving D-amino acids, the D-enantiomers of amino acids.
Identifier: GO:0046416
Synonyms: D-amino acid metabolism
